Organism: Homo sapiens
Source: SynGO

Annotated genes (51):
- RPL12 (ribosomal protein L12): PMID 25211037 ()
- RPL13A (ribosomal protein L13a): PMID 25211037 ()
- RPL23A (ribosomal protein L23a): PMID 25211037 ()
- RPL27 (ribosomal protein L27): PMID 25211037 ()
- RPL6 (ribosomal protein L6): PMID 16635246 ()
- RPL9 (ribosomal protein L9): PMID 16452087 ()
- RPS16 (ribosomal protein S16): PMID 25211037 ()
- RPS14 (ribosomal protein S14): PMID 25211037 ()
- RPL28 (ribosomal protein L28): PMID 25211037 ()
- RPS13 (ribosomal protein S13): PMID 15020595 ()
- RPL18 (ribosomal protein L18): PMID 15020595 ()
- RPL14 (ribosomal protein L14): PMID 25211037 ()
- RPS28 (ribosomal protein S28): PMID 25211037 ()
- RPS5 (ribosomal protein S5): PMID 25211037 ()
- RPS15A (ribosomal protein S15a): PMID 25211037 ()
- RPL11 (ribosomal protein L11): PMID 15020595 ()
- RPLP0 (ribosomal protein lateral stalk subunit P0): PMID 14532281 ()
- RPL37 (ribosomal protein L37): PMID 16452087 ()
- RPS12 (ribosomal protein S12): PMID 25211037 ()
- RPS27A (ribosomal protein S27a): PMID 25211037 ()
- RPL24 (ribosomal protein L24): PMID 16452087 ()
- RPL7 (ribosomal protein L7): PMID 16452087 ()
- RPL8 (ribosomal protein L8): PMID 16452087 ()
- RPS11 (ribosomal protein S11): PMID 25211037 ()
- RPL4 (ribosomal protein L4): PMID 16452087 ()
- RPL32 (ribosomal protein L32): PMID 25211037 ()
- RPL26 (ribosomal protein L26): PMID 25211037 ()
- RPL23 (ribosomal protein L23): PMID 25211037 ()
- RPL38 (ribosomal protein L38): PMID 16452087 ()
- RPL7A (ribosomal protein L7a): PMID 16452087 ()
- RPLP2 (ribosomal protein lateral stalk subunit P2): PMID 16452087 ()
- RPL10A (ribosomal protein L10a): PMID 16452087 ()
- RPL29 (ribosomal protein L29): PMID 16452087 ()
- RPL35A (ribosomal protein L35a): PMID 25211037 ()
- RPL17 (ribosomal protein L17): PMID 25211037 ()
- RPL36 (ribosomal protein L36): PMID 16452087 ()
- RPL22 (ribosomal protein L22): PMID 27321671 (intacttissue, ipdnaseq, knockout)
- RPS27 (ribosomal protein S27): PMID 23071613 (intacttissue, msms, generic, none)
- RPL35 (ribosomal protein L35): PMID 25211037 ()
- RPL34 (ribosomal protein L34): PMID 25211037 ()
- RPL15 (ribosomal protein L15): PMID 25211037 ()
- RPL5 (ribosomal protein L5): PMID 16635246 ()
- UBA52 (ubiquitin A-52 residue ribosomal protein fusion product 1): PMID 16452087 ()
- RPS10 (ribosomal protein S10): PMID 25211037 ()
- RPL10 (ribosomal protein L10): PMID 16452087 ()
- RPS26 (ribosomal protein S26): PMID 25211037 ()
- RPS24 (ribosomal protein S24): PMID 25211037 ()
- RPL27A (ribosomal protein L27a): PMID 25211037 ()
- RPL37A (ribosomal protein L37a): PMID 25211037 ()
- RPL36A (ribosomal protein L36a): PMID 25211037 ()
- RPL13 (ribosomal protein L13): PMID 25211037 ()

Synaptic term: translation at presynapse
GO term: GO:0140236
